Relations of Homo sapiens RPL24P4 in curated interaction databases, through Pathway Commons

RPL24P4 interacts with FZR1 (BioGRID) [PMID 33306668].